Organism: Macaca mulatta
Source: Gene Ontology annotations
Aspect: molecular function
Evidence codes: IBA biological aspect of ancestor; IEA electronic annotation

Genes annotated directly (1):
- PLEKHN1 (pleckstrin homology domain containing N1): enables, IBA; IEA

Genes annotated directly: enables, IEA (17):
JPH2, RAPGEF2, SESTD1, MICALL1, DEPTOR, PITPNM1, MAPKAP1, SMPD3, GRAMD1B, OPA1, PLTP, GSDMD, RAPGEF6, CIDEB, ATP13A2, COMMD1, MARK1

GO term: phosphatidic acid binding
Binding to phosphatidic acid, any of a class of glycerol phosphate in which both the remaining hydroxyl groups of the glycerol moiety are esterified with fatty acids.
Identifier: GO:0070300
Synonyms: phosphatidate binding
Parent terms: is a phospholipid binding; is a anion binding
